Organism: Homo sapiens
Source: Enrichr library Jensen TISSUES (part 2 of 2)
Set type: genes or proteins expressed in a tissue or cell type
Resource: http://tissues.jensenlab.org/

Genes, continued:
GTF3C1, COX4I1, COASY, NXPE1, RPS20, DPM3, SLC9A6, EMC2, TSPAN5, PDXK, SND1, FAM43B, VPS4A, PLCXD1, GABARAPL3, HTR6, ARHGAP35, MAP1LC3B2, SLC25A22, PLAAT4, SALL2, DOCK9, TSEN15, NRBP2, DKK3,
TMT1A, C1orf56, ZNRF4, CNDP1, SHARPIN, SRSF9, DPP9, IDS, COG6, EIF4G1, HSPA5, BMI1, DDAH1, ZDHHC5, EAPP, SPATA16, SP8, CAMTA2, SRSF5, EVI2A, WIF1, YBX3, EOMES, PRKAR1B, EIF3E,
GLRX5, ID4, ATP2A2, FAHD2B, DOCK7, SCN3B, SLC1A3, RPS8, C6orf62, UPK3B, PTGES3, CKMT1B, ATP6V1D, CMTR1, NPDC1, NFKBIL1, MICOS13, AK7, UBE2L6, MTIF3, IRX3, MIS18BP1, SPX, ADGRG1, AMMECR1,
POGK, COMMD3, ANP32A, RNASE1, RELN, RBIS, ACTR2, IER2, DRC1, TECRL, TTC19, ARL5A, CBX2, CLEC4F, NYAP2, CLSTN3, AFG2A, SHANK3, RAB7A, DCTN5, AHCTF1, PHF3, RPL14, CENPBD1P, H1-8,
NUBP2, SLC25A44, TXNL4A, DYNLT2, LHFPL6, MAGI3, H1-0, LIMS1, PP2D1, C12orf57, CDC42, CMC2, RIPOR3, RPS9, SPATA9, PIK3C2A, ALK, ASIC4, MBNL2, OCIAD1, CENPH, CCT3, PLEKHH2, WASF2, TRIM51,
UFM1, GNG5, GLT8D1, NT5C2, SELENOF, SBNO1, RIMS3, SOBP, STARD3NL, RHNO1, SPNS1, CYTH2, NOS1AP, TM9SF2, USP33, POC1B, YME1L1, KIAA1958, QRICH1, SYNJ2, NREP, RAB3IL1, PNRC2, TBCA, BTBD8,
ABCC1, PA2G4, ANKRD24, PDCD10, GALNT17, STXBP1, MYL6B, TNPO2, EFHD1, CCDC110, RNF4, SDHD, ATMIN, MRPL45, BZW1, TCF7L2, KAT6A, DDX39B, STEEP1, LEMD2, TMEM230, RPL23, LCN8, RGS2, EIF4A2,
GDI1, CPT1B, APP, RPL10A, PGM2, DGKZ, CA2, DCDC2, TCTN2, TBC1D8B, NECAB3, PSMA1, CSE1L, PTBP1, SGK1, AEBP2, NIFK, KLHL23, ATP5PO, GRB7, GADD45A, ALKBH5, PAQR6, ARHGEF10L, NPHP3,
CERKL, KLK1, CSDE1, RNF10, SETD9, YS003, PIM2, ENY2, ZNF207, NIBAN2, ITGAV, WBP2, NONO, SEC61G, NDE1, CDC123, SYCP3, BMP1, KCNB1, TMEM53, IMP4, COPB2, PRKAR1A, SYT14, TAF11,
VWA1, PIK3R1, TMC6, KIF1B, ADCY3, SEPTIN11, ENO2, WASF1, GNAO1, MARCKS, PHF1, DCTN6, UQCR10, SDC4, B4GALT5, LSM4, ZNF624, UBA2, SPMIP5, ARPC3, UBAP1, PCDHGC4, LMOD3, H1-10, SCRN1,
TOMM7, GYPC, SPTBN1, HLA-E, SEMA3G, SIPA1L1, VKORC1, MRPS34, LARP6, CD83, SIRT3, BRD4, RAB23, SOD1, MIMS2, PPT1, GPRASP1, SCNN1A, TMEM18, CBX1, NUPR1, OLFM1, ZSCAN22, SLC29A3, RAD52,
LPAR1, GPN1, MYO10, MRFAP1L1, EGFL7, TPR, SUMO3, COQ8B, STX8, BUD31, CYGB, TM2D3, PRDM15, CACNG3, CCND3, DCAF4L1, CDK14, SGSM2, H2BW2, IBA57, DDB1, PTS, TIMM13, SAT1, GLRB,
PITPNB, PSMB4, ZC3H7A, ICE1, UBQLN2, GATM, ARCN1, WNT10B, TMEM14B, PEA15, RNF114, OCA2, SRP9, DAB1, ABI3BP, SNX27, ZNF680, EIF3K, SPAG8, DDX41, EEF2, TBC1D9B, CSPP1, DYNC1I2, USP4,
TMBIM6, GOLGA7, TSPYL2, CSNK1A1, PKIG, NDUFA11, OGA, NOVA1, ZNF581, RBM38, RNPS1, HSPB1, ZNF75D, DGCR6, HNRNPAB, HRNR, NECAB1, MLXIPL, SSRP1, GLRX, SHFL, OSBPL8, RABL3, NAXD, SPDYA,
COMMD2, ZNF331, PSMC1, VTI1B, NT5C, IL18BP, SNAPIN, TSR3, SYNPO, GSK3A, THAP4, ZNF76, ZFP57, GDI2, RTCB, NDUFB8, TMEM59L, FABP5, NDUFS4, DNAH6, CUL5, MPP1, DCTN1, ITPRIP, FAM53B,
MIPOL1, LRCH4, HDAC8, MIR9-1HG, AIG1, DLD, RPL39, ARNT2, RXRA, SYNE1, TINF2, FYB1, SPG11, RPL6, DRAM2, RAP1GDS1, GABBR1, AP2S1, ZBED1, TLCD3B, TRUB1, DCTN2, TXNRD1, ELOB, SCRG1,
ADAMTSL4, RNF5, DMTN, LIPM, SERP2, CHMP5, TCF7L1, TRIM8, SARS1, KLF14, ATP11B, EIF3D, SYNE2, FIP1L1, MBD4, TNKS2, SYT13, CEACAM19, BCAP31, HIVEP2, PSAP, GAB2, RCC1L, IL1RAP, BNC2,
CEP19, RUNDC3A, ATOSA, ASL, CYB5B, CSNK1E, MTPN, OMG, CRIP1, MIIP, NECTIN2, MANF, PAFAH1B1, NBEAL1, BTBD2, TTC14, CKB, SLC7A8, AP2B1, DPH1, RPA3, LDB2, CXADR, PCBP2, EIF5B,
RPS16, AMPH, CLIP3, NDUFB4, MAPK10, ZNF75A, PEX5, MTARC1, GET3, GPX3, FNBP1L, LRTOMT, PACSIN1, TXNIP, ACTR1B, CYP11B2, PRPF38A, SPATA20, TOLLIP, MPV17, COG8, ADGRB2, CAPN12, ALS2CL, HSD17B12,
CDK5, POU6F2, POLB, RPGR, CCNI, RIPOR1, DCBLD1, UBL3, NDUFAB1, AARS2, CRYAB, CBX3, PIPOX, VIM, MOGAT3, FASTK, MLEC, MRPS10, SET, SYN1, NPEPL1, RBMS1, ZNF641, CREG1, ZNF300,
RBBP7, SDHC, PPP4R3B, ARMC5, CCDC25, MAL, UCHL1, PLP2, SLC12A5, PLEC, ZNF607, CD164, SORBS3, PSMD8, CHCT1, HMGN1, KARS1, AS3MT, NAT9, GOT1, GRB2, NDUFA12, WDR13, GABBR2, SLC2A1,
PLEKHM2, SNRNP35, SLC5A12, EIF3A, ALG5, NXF1, LONP2, CTNNB1, P4HB, POLR2F, CD81, LARP7, OAZ2, METTL21A, ASPHD1, TMEM25, APOD, NANS, RO60, LMO4, PPIB, PSMC2, HYOU1, SLC3A2, DOCK1,
NR1D2, ARK2N, APOL2, HSPA9, ANKRD11, FLOT2, GET1, KIFC3, LTAP1, SPANXD, EFHD2, NBEA, IGFBP7, UNC80, UBE4A, ZNF687, TPI1, DDOST, MFF, SEC31A, PAXBP1, ST6GAL1, HCLS1, PPP6R3, ELMO1,
YPEL5, FBXO7, CCDC8, LIMS2, BTN3A1, SMAP2, SETDB1, PTCHD3, SFXN3, CSTB, NDUFB11, BMP7, DPP8, LRRC8D, PSMD7, FOXO4, MINDY3, PDZD2, MTUS1, TCEAL2, CCDC92, HGS, DNAJA3, CRBN, SEC24C,
PPP1R11, SETD3, VDAC1, ERV3-1, DOHH, CSK, PSMB1, SH2B1, CALCOCO1, CIZ1, ANK3, PDE4B, CTSH, POLR2J, WWP1, LZTS3, NDEL1, GTF2F2, HILPDA, CCDC85A, CHMP3, YWHAZ, FKBP15, GIMAP7, DYNLT3,
LRRK2, IPO9, CDKN1B, KLK9, DYNC1LI2, RBM7, WASHC2A, PDXDC1, AADAT, ALAS1, ABI1, SRSF1, RIMS2, NKTR, ARFGEF3, SLCO6A1, STK32B, RABAC1, RAB5A, ATP2B2, LRRC23, ARK2C, COTL1, ATG4C, HMX1,
KAT2B, NHERF1, FOLR2, CCAR1, SF3B5, ITM2B, PPP3CA, NRIP3, SHISA5, UQCRFS1, SERBP1, MEST, PEF1, PRPF19, CYFIP2, ANKRD30B, LAMTOR5, MAP2K1, SEC62, ASS1, OTUB1, CARMIL2, UBXN11, CAMLG, ETV3,
ARHGEF12, ABLIM1, RPS10, RPL18A, HMX3, TNS3, BTG2, CPAP, HNRNPA3, SENP3, BAG6, AKIP1, KRT8, SLC43A3, DARS1, SEMA6A, CCDC90B, APC, HOXB3, SLC20A1, TLN1, PSME1, RND2, ARPC4, OVOL3,
TOMM70, CIMIP2A, TFEB, PFDN4, PLD3, DNTTIP2, CLCN1, SHISA4, AMN, CTDSP1, CLIP2, UBE2F, CBX7, MYDGF, CATSPERZ, SINHCAF, REEP2, SPG7, KLF16, PLLP, LRRC47, CERS6, DEUP1, PSMB6, ZNF786,
ITPR1, RPS26, PCMT1, C1QTNF6, RSPH10B, SKP1, PAM16, MYRF, TMEM92, SCAMP5, FIBP, MGST1, MAP2K4, SLC24A4, CRAT, ENAH, ARSK, FEZ1, N4BP2L2, INPP5E, MVP, RPS29, PKP4, RPS18, NUCLEOLIN,
XPNPEP3, NPTX1, PIWIL4, RBM23, TEX35, POLR2G, MED7, BPHL, ZNF823, ZNF205, PTPN6, RIBC1, DGKA, ITGB7, GSTM3, CYP2A13, TF, CTTN, ATP6V0D1, C1S, SAMM50, ESYT1, TOMM34, C1QBP, LHX8,
PLEKHG5, ATG9A, UQCRC1, PLEKHB2, CHN1, URM1, ANKRD35, WIZ, NPTX2, MRPL53, MAT2B, INPP1, TBC1D2, LRP8, PTPRN2, SNCA, CLASRP, DST, PLXNA1, NNAT, ANKRD20A1, RAD9A, WDR17, HAND2, FNBP1,
SESN1, SLC25A51, GRK6, HEATR5A, SLTM, SHISAL1, STOM, KIAA0513, ZNF670, FBXW11, HACD2, MCCC1, TAF9, CHP1, GORASP2, HOMER1, AARS1, YBX1, EEF1A2, ZNF419, PRICKLE2, HERC4, NDUFA1, GRTP1, FAM174A,
SLC8A2, PPP2R2C, ATG3, PRUNE2, PMP2, MRFAP1, CISD1, UBE2V2, PDCD6IP, PRDX3, RIMBP2, ATRNL1, SERPING1, BCOR, MON1A, TNK2, MPHOSPH6, FAM219A, MEF2D, FERD3L, ATP5IF1, OXA1L, PADI2, GGACT, CD2BP2,
FAM133A, FOXH1, TRAF7, DFFA, GADD45B, MSRB2, PCLO, FKBP1A, FAM20B, DDX1, RNF11, ACTR10, NPR1, TBK1, TTI1, ATP5MF, SNPH, FNBP4, NOAZFP, GNPDA1, UBE2C, SOCS3, ZNF212, PSMA5, GNB5,
RGS4, CD47, SLC66A2, VPS52, GRAMD2A, MAP2K2, RETREG3, UBC, CSNK1G2, STAB2, RSAD1, ARL4D, FAM50A, CYCS, AHSA2P, ATP5F1E, ELMOD2, RASA1, CDK10, CDC50A, DDB2, EPS15, CNGB3, PDZD9, SORBS1,
KPNB1, RSPH6A, ARHGEF1, L1CAM, CDV3, NOL6, YTHDF2, SMTNL2, DDX24, SMIM29, CELF1, VPS28, DPP6, YIPF2, PNISR, DSCR4, RNF34, ARHGAP4, ANKS1A, KIAA0319L, STX18, SERPINB12, VIRMA, VPS26A, IFNAR2,
ARPC2, NUDT3, MT-ND6, CDH2, KHDRBS2, COPA, NFE2L2, PRSS54, CNTRL, GAK, ANKRD31, UBE2N, ARFRP1, IFNK, FCGRT, STRAP, PCNA, ATP5F1A, KCNAB2, DKC1, CREB3L2, MARCHF2, TMX2, CD46, PFKFB4,
GNPTG, A2M, RNPEPL1, IK, TADA3, RSRC2, HERPUD1, USO1, METTL5, FBXL2, PISD, SLC38A2, PEG10, TAFA4, CAMK2N1, AGR3, PDE12, KIAA0232, CYP2A7, MMP24, FNTA, EIF4A3, NT5C3B, CCNC, DNAI3,
SCPEP1, RFK, CLCN7, FAT4, TSPAN13, UNC13A, TMEM183A, LRSAM1, SSB, FGD1, SPARCL1, PRDX6, TSPYL4, CENPK, PHB1, SLC25A47, AMZ2, MRPL12, CDK16, EIF3G, SETD2, VPS26B, RPLP0, MAN2B2, TBKBP1,
FSTL5, TERF2, PADI1, CDC42SE2, NKIRAS2, ESD, NDUFA8, MYH9, LASP1, PNMA2, RPS6, LCN2, MYO18B, ZNF704, CPN2, LHX2, ZNF326, CNPPD1, MOB4, ITGB4, MTREX, TIGD7, RPS6KA1, RSPO2, MTDH,
AUP1, COL11A2, ATP9A, MED13, RPL27, CCT7, SUN2, TRIAP1, HSPH1, SNRPD1, UCP3, ZNF485, DUSP1, PTPN11, ZNG1F, TMSB4Y, RBM42, ZBED5, HPS6, PPP1R7, TCF15, POLD1, ST14, CCDC120, SLC4A4,
MRPL9, RABEPK, SSR2, NUTM2F, RAMP1, ZNF585A, GPBP1, DYSF, TALDO1, CDKN1A, BAP1, UFD1, DNASE1, CCDC148, RPL19, HAX1, ATF4, TJP1, RALYL, PEBP1, SLC38A1, SCAMP2, TMEM9B, PRDX2, ARHGDIG,
APRT, UBXN6, MYL12B, TAOK1, MAPKAPK3, LRRCC1, TIMM21, SRRM2, MICU1, SLC35E2A, ZFP36, ZRSR2P1, WIPI2, TECR, DPYSL2, CNPY2, TUFM, DHRS3, MYLK, HSPBP1, BTBD1, KLHL2, B3GAT1, RALB, EDIL3,
MARF1, POLR2H, DENND5A, TAOK3, H2AC25, MBIP, CWC22, IL17RE, UBE2B, RSPH1, GADD45GIP1, RTRAF, PIGK, PPCS, PTP4A1, KALRN, ADSL, ITM2C, CCNP, IL22RA2, FXYD6, TIMM8B, NUAK1, CYC1, EGFLAM,
UNC45A, FBL, EHD3, TPD52, ZNF646, DDX3X, ADAR, HSBP1, COX5B, MSL1, ACTR1A, ECE1, ATP6V1G2, DYNLL1, LRRC39, PNMA1, PNKP, UBE2V1, PRXL2B, HTATSF1, EFCAB13, TOMM20, SCN1B, DENND10, TMEM44,
CIC, MTMR9, TPPP, UPF3A, NAP1L4, CFB, FYRD1, SCG2, STARD7, PER2, CSF1, ABRACL, ATP1A1-AS1, IDH3B, ARID5A, MRPS15, ZIC1, IMP3, CCKBR, TMEM176A, ZNF146, PTPRA, RAB3A, RPL5, MRPL23,
ITGA5, ATOSB, CNPY4, SPTAN1, RPL10, NRXN2, UHMK1, LIN7B, TRPV6, POU6F1, TMEM126B, PLPP7, SRSF3, PDCD6, ATP6V1A, EFTUD2, RPS13, FXYD7, HNRNPC, PSMD3, PRRX2, MAPK8IP1, GNG5B, NDUFA7, HSP90AA1,
NUBPL, MCUR1, TXN, FMOD, POLE3, LSM6, HSPA8, TARBP1, WDR55, C9orf85, NDUFA13, CHMP4A, POFUT3, PHF24, SYCN, AP2A1, UBE2E3, HES1, CTNND1, MAPRE1, AKR1E2, ZDBF2, OSBPL1A, MYT1L, SEC11C,
ZFAND2B, SBF2, GPC5, LIN54, CHD1L, REG3G, MEA1, NCOR2, LENG8, FANK1, CDC40, IMMT, MND1, SNRPA1, CHRDL1, SPATA18, TIGD6, GPM6B, MAPRE2, TPRN, CAPZA2, UROD, COX7A1, NME4, SANBR,
ERGIC1, TRAF4, SNRNP70, TMEM68, TIMP3, GOLM1, MOBP, LMTK1, GABRA1, ZNF669, CLUH, UFC1, TCF25, NUDCD1, ATP6V1H, TERT, WNK2, COPS7A, TIPE3, SSH1, PRDM2, PITPNA, ATP6AP2, AP3D1, H4C3,
MAP1A, TMPRSS11A, TIMMDC1, NOP2, LUZP1, ELAVL4, SNRPA, CAMSAP2, AACS, SLC1A5, KIF27, MAPK1IP1L, PPIH, ARL6IP4, FDPS, PRDM4, TMEM184B, DGKD, HIF1A, KCNJ4, GSS, FGFR3, MTOR, GAREM2, CCT8,
GLS2, SH3BP5, HNRNPUL1, ANKRD36BP1, NDUFA5, NOL9, CHAC2, MBD1, ZIM3, PPP1R13B, BAALC, ITIH5, INTS10, NUDT12, NARF, CTBP1, S100B, RTL6, ZMYM3, ZNHIT1, KIF21A, PKHD1L1, RBM26, FRMD5, AHSA1,
PLOD3, CSGALNACT2, PLPPR2, TRIP12, TMEM150A, GRN, BLCAP, APBA2, POMP, ASPH, GLT1D1, ECHS1, ESRRA, VTI1A, MPHOSPH10, MYH14, GNB1, USP11, JTB, CD63, PARP10, RPS14, MAGED1, POLDIP3, PAK3,
NBR1, POTEF, EIF2AK1, YTHDF1, GNAQ, UBE2A, EDF1, COPZ1, CCDC18, SHISA3, BRWD3, FLNA, ENO1, EIF4B, SERPINA3, CFDP1, CBR1, PNMA8A, TRAPPC8, CHMP2B, DEXI, GPR27, TSC22D4, FBXO34, INPP5A,
TUBA1A, FAM107A, GH2, ARL3, PDZD4, KAZN, SLC4A1, RPL27A, ISCA1, ACADVL, TSC22D3, CHST2, HIGD1A, TMSB4X, SEMA4B, ZMYND8, NEDD4L, AKAP11, SCAF8, GTF2H2, EIF4E2, NDUFA2, POLR2L, SCOC, YWHAE,
MBOAT7, FAM156A, IPCEF1, RFX5, RUFY3, TIAM1, H4C9, WNT3A, FRG1, TCP1, USP34, GOT2, CA11, KDM5C, BRI3, SCN10A, GRIPAP1, DNAJC6, RPS15, WDR1, PI4KA, SART3, MAGEH1, CALM1, SCAF1,
MGLL, PGAP4, COX5A, WSB1, EIF4A1, SIK3, SC5D, ZNF444, LY6H, ZNF385A, GPX1, TMCC2, BBLN, RABGAP1L, BMERB1, GRPEL2, ZNF563, PRKACA, NEIL1, PFKM, HMGCR, MYG1, CROT, UGP2, RAB6A,
PRR13, LRR1, PDIA6, ACTR3, HSPD1, SLC25A1, NKAIN4, C12orf76, CHCHD3, KDM4B, TATDN1, GRM3, RBL2, MAST3, FXYD3, THY1, TSPAN3, ARF4, ZNF562, NAE1, CYB5R3, PSMA4, CNIH1, MATR3, WBP11,
NUF2, XPC, WWC1, CNST, SAMD14, CELF3, BAZ1B, ATP5MK, KCNA6, NXPH3, NRN1, SEC61B, CLSTN1, LRRIQ3, DDX54, SCAF11, TSC22D1, HSF2, SULT4A1, PSMC6, XRCC1, NDUFS8, KRR1, TSPYL1, LGALS3,
SLC50A1, ZSCAN29, SECISBP2L, RPS6KA2, ARHGEF4, DCTN3, KIF23, BCL2, DSEL, PTPRU, SH3GL3, DELE1, DOCK11, PDE8B, CSMD3, YWHAH, NDUFA6, TNFRSF13B, WDR82, SLC25A3, PIH1D1, NEDD1, COPS2, SRP68, PSD3,
FKBP2, CHL1, ACVR1B, TTBK1, MRPL35, HLA-DMB, TMEM184C, NDUFC2, PLOD1, SULT1C3, CKAP4, SAP18, HLF, GLOD4, ACTL8, BAG1, GABRA5, HADHB, NCKIPSD, FHL1, CASP8, FOXG1, AFF4, TBC1D4, DNM1L,
EZH1, TBC1D14, POLR2B, ERC2, CZIB, ATP5MC3, ADAMTS18, SLIRP, CAP2, C11ORF48, GLI3, DNAJC8, FBH1, REEP3, GATAD2B, NUP50, TP53I11, SPPL2A, HP1BP3, RAPGEF3, ZBTB16, FOXA3, TAF6, CYSLTR2, ZDHHC19,
RPS19, FSD1L, SH2B2, UQCRC2, ATPAF1, TMEM203, PPP1R1B, RCSD1, NAA10, MRPL14, PSMF1, TRIM2, SPRED1, GUCA2A, AGXT2, CLDN5, GNA14, PGK1, PHKB, RPH3A, R3HDM4, BMAL1, NOL7, TMEM263, TSPOAP1,
SUPV3L1, NEK7, PSMG1, HEY1, SNRK, UBL4A, NDUFB6, TPD52L2, PPA2, FAM193B, GLDN, RNF31, PUS7, TMEM70, PPIL3, ZDHHC17, KMT2E, NET1, OS9, H2AZ2, CFAP45, CACNA2D2, CDH10, ZFYVE16, CNBP,
PELI1, G6PC3, ZNF354C, COPG1, FBXW8, TRAPPC14, VOPP1, WAC, CLCN3, RANBP1, ZSCAN18, SMARCE1, LDHA, MTMR4, LARP4, ARFIP2, RHOQ, MGST2, SNAP25, CCND2, COLGALT1, ARHGAP1, COL5A3, ARL13A, LCLAT1,
TMED9, KCNT2, DHX32, RAP1GAP, ASTN1, FASN, MYL6, AKAP8L, SGIP1, KLHDC2, TOMM22, PPFIA4, MYO1D, MCC, CFAP36, CFAP53, SLC4A1AP, DGCR2, ZNF28, AAK1, ARMC6, FOXO1, TRIM44, SYNGR1, ACSL3,
GOLGA3, ZNF385B, HMGA1, SNF8, HNF1B, HLTF, RPL4, MFAP1, TANK, DHX40, WDR45, SORL1, HNRNPDL, RNMT, FBXW7, SNCB, MAPT, MICAL2, RSPH10B2, ABHD18, STX1A, UBB, MITF, GFAP, PRPF6,
INA, CLIP1, NOTCH4, FGF1, FOXJ3, AKR7A2, SELENOK, MPC1, PGM1, MTCH1, SEMA4C, KLF10, AIP, SF3B6, INO80B, JSRP1, NDUFB7, ABTB1, FIG4, ACTN1, PGBD5, TTYH1, RAB6B, TWF2, CD6,
BLOC1S1, PLEK2, ATP5F1D, DNAJC4, CAPS2, CFAP20, DUSP22, LMNTD1, YEATS4, CKS2, ARL6IP1, CDK5RAP1, ESPN, FOXJ1, GLP1R, MT4, RPL28, GINM1, ENPP2, FAM81B, EOLA1, LIPJ, CS, DERL2, TIMM17B,
CEP85L, FDFT1, NIPAL1, SNAPC5, TTC23, PRR4, AKT3, ETV7, SRGN, ENTREP3, RCN2, SPAG7, AHCYL1, IQGAP3, ARL8B, HMGB2, PRDX1, DNAJB6, DAAM2, NCKAP1, TASOR, DIRAS2, SPTBN4, RARRES2, DDX17,
OR5T3, IFNGR1, ERI1, SHANK2, HSPA1B, SAE1, MBP, TPMT, MFSD2B, EI24, PFDN2, EHBP1, CEND1, DTNBP1, CANT1, SMARCC2, PRAF2, DPM1, FAM131A, MACF1, ARHGAP17, SIRT2, CARHSP1, ZCCHC9, SNN,
MYH7B, TBC1D5, ATP5F1B, FAM13B, APC2, MUTYH, SLC44A3, JMJD1C, TEDC1, HSPA1A, EPB41L3, SPOCK2, CDK2AP1, SEPTIN4, ATP8A1, MED29, RETSAT, EPAS1, MFGE8, POLR3H, GUCY1A1, F3, SLC35B1, SH3BGRL, UBE2I,
DDX46, EIF5, SEPTIN5, ZNF384, CNTNAP1, SBNO2, ANAPC7, CFAP58, HADHA, FAM89B, GNL1, NSRP1, ATP5PB, GSTZ1, ANXA7, PALM, BTF3L4, BIVM, RGS18, SSU72, STMN1, BRD8, GTF2I, HDLBP, B4GALT4,
GIT1, JAK1, GDAP1L1, MEAF6, SV2B, TATDN2, ARHGEF2, APOL1, LARP1B, ACAP1, MOSPD3, PCDH9, ANAPC5, SERPINF1, NOMO1, MAP2K5, HPCAL4, NOB1, CNOT2, HPN, PLD2, PNPLA6, GTF3C2, NFATC4, LRRIQ1,
ACAT1, CIAPIN1, EPB41L2, TMEM50B, CNOT1, TMUB1, TRIM37, NCOA1, CALM3, MFRP, NFKBIA, PPME1, ITIH2, DHRSX, DAW1, MYO5B, ZRANB2, UBE2D3, ADI1, IQCC, SRSF4, PABPC4, RPP30, TLE4, AK5,
ARHGAP21, PSMB7, LVRN, CD99L2, ASAP1, SUSD6, DHX9, TRIM7, FOXP1, YJU2B, ANO8, ZNF230, RPS28, LAMB4, CREBL2, ATRN, MXRA7, POM121C, SNRPB2, SNAP91, CYBC1, EXOSC7, RAB11FIP5, ALDH18A1, NSA2,
TMEM59, ADAMTSL3, PALM2AKAP2, PRKRA, SPAG9, DENR, CCT4, EXOC7, GRIA2, ATP2B4, MAST2, FTO, PFDN6, ILF3, RNF130, FLII, SYVN1, CCDC157, EIF3I, NPTXR, CHST15, UBE2L3, PCGF3, PHB2, FYN,
DLG4, PRR14, RPS7, HERC1, PPP1CC, DRG2, GEMIN5, ELOF1, RPLP2, RTBDN, RTF1, TMEM128, TMEM243, SOX10, MAP3K12, DMWD, H3-3A, SEMA3F, RCAN1, DNAJC2, REV1, ATRX, OR10G7, FKBP1B, SDCBP,
FAM229B, GET4, DENND4B, GNPAT, MTSS1, CAPNS1, TBC1D22B, JCAD, PRDM11, UBE2O, SPOP, SYBU, PTRH2, SLC1A2, RPL30, COXFA4, YWHAQ, NEFM, WDR83, EWSR1, ADRA2C, DMRT2, SLC30A8, SLC39A4, SFXN5,
SERPINI1, UBL5, PIGT, ZFP69, CCDC28A, TCEAL4, PPM1H, ZNF511, RERG, CYP4F12, PSMD14, RBM8A, BEGAIN, TBC1D10A, NELL2, FEZ2, CNTNAP2, RHOA, TNRC6A, RAPGEF2, SLC2A3, NDUFAF5, TRIM28, UQCRQ, DOK1,
GPAT4, GAB3, DUSP3, MTCH2, CCDC62, CLEC18C, DDIT4, RPL38, CARMIL3, RANBP9, ZNF32, AKAP17A, TCEAL7, EIF2B5, TXNL1, HORMAD1, SZRD1, MTHFD1, CRTAC1, KAT8, TUSC2, SNU13, SYNGR3, ADH4, CTNNA2,
IQSEC3, STAT5B, PARP1, KCNG4, MAP7D1, TMEM63B, ANP32E, NIPSNAP1, PNKD, C1orf35, RABL6, CCT2, ANKRD2, NIT1, LDOC1, MAT2A, ADD3, PRPSAP2, IGBP1, ARFGAP3, CD59, PRKCSH, SETD5, CAMK2A, TEPSIN,
SEMA4A, RAP1A, SUCO, GPM6A, MYO9A, MACROH2A1, POM121, HNRNPD, RAB6C, POGZ, RSPH4A, BCL7C, NCBP2, AZIN1, GNAS, CDHR3, TMEM63A, SRRM1, DNMBP, NOL4L, GYG1, ATP8B4, BCAT2, CLK2, BRD9,
ASXL2, PRDX5, NSG2, IFT81, CT62, SARNP, C1QL1, PSMC5, CD99, XRCC5, ATP5MG, PRRT3, ADIPOR1, RWDD1, RPS19BP1, AHCY, NDRG3, ATP8A2, GSTP1, OAT, SPMIP4, MTARC2, SYT11, NFIB, CMAS,
GLS, AGPAT1, CD74, OXR1, SFRP5, MUC3A, AGPAT5, SUN1, TXNRD2, RING1, UNC50, EPHB3, SUMO1, TMTC3, ROCK1, SNRPG, RALGDS, PRKCI, GRIA1, DUOX2, C11orf68, B3GNT1, RBM5, SUGP2, RGS3,
CA14, CCDC71, ANKRD46, SNRNP25, FOXN3, NDRG1, PAPSS1, MROH2B, MKNK2, CACYBP, IL6ST, MAP4, LGALS1, SSR1, TSG101, GOLPH3, BCL2L13, NPEPPS, GHITM, PSME2, PRSS48, FTH1, HSPA12B, KIFAP3, ALDH6A1,
GALNT11, SDHB, LMNA, QARS, REX1BD, PGRMC1, ALCAM, ZBTB20

Set: Subthalamic_nucleus
